Organism: Homo sapiens
Source: Enrichr library Orphanet Augmented 2021
Set type: genes associated with a disease
Resource: http://www.orphadata.org/

Genes (101):
AAMP, ADRM1, AHCY, AIMP2, ALG3, AP1S1, AP2S1, APEH, ARPC1A, ATP5F1B, BCAP31, CCDC51, CCDC86, CCT7, CIAPIN1, COASY, COPZ1, CYC1, DCTPP1, DDOST, DOLPP1, DPP3, DYNC2I2, EBP, ECHS1,
EIF3I, EIF5A, EIF6, ENO1, ERAL1, ERGIC3, FARSA, FBXW9, FDPS, GALE, GET3, GSS, HSD17B10, IFRD2, ITPA, KARS1, LRRC59, MDH2, MPDU1, MRPL12, MRPL14, MRPL24, MRPL37, MRPS18A, MRPS2,
MRPS7, MTCH2, MYDGF, NAXE, NDUFA8, NHP2, NME2, NSDHL, PDZD11, PES1, PHB1, POLD2, POLDIP2, PPIA, PRDX4, PSMB5, PSMB6, PSMB7, PSMC3, PSMC4, PSMD2, PSMD8, RPN1, RPN2, RRP9,
RTCB, RUVBL2, SCAMP3, SHMT2, SLC25A1, SLC25A10, SLC25A5, SNRPB, SNRPC, SNRPD2, STOML2, STRA13, SWI5, TMED9, TMEM106C, TMEM141, TMEM147, TMX2, TOMM34, TPI1, TUBB4B, TUBG1, TUFM, UQCRC1, VPS25,
YIF1A

Gene set: Glutathione synthetase deficiency with 5-oxoprolinuria ORPHA:289846
